# liver specific

Organism: Homo sapiens
Source: miEAA, isomiRdb Tissue specific mature

microRNAs (22):
- hsa-miR-3689a-3p
- hsa-miR-608
- hsa-miR-34a-5p
- hsa-miR-1285-5p
- hsa-miR-7107-3p
- hsa-miR-1248
- hsa-miR-4490
- hsa-miR-493-3p
- hsa-miR-3142
- hsa-miR-6743-5p
- hsa-miR-128-2-5p
- hsa-miR-1292-5p
- hsa-miR-122-3p
- hsa-miR-1183
- hsa-miR-638
- hsa-miR-5591-3p
- hsa-miR-4436b-3p
- hsa-miR-4299
- hsa-miR-122-5p
- hsa-miR-6765-3p
- hsa-miR-4469
- hsa-miR-4524b-3p
